Disease: pseudo-TORCH syndrome 2
Species: Homo sapiens
Database: GenCC gene-disease validity submissions
Identifier: MONDO:0018828

Genes (1):
- USP18 (ubiquitin specific peptidase 18): moderate (autosomal recessive, Ambry Genetics); definitive (autosomal recessive, Illumina) PMID:12208842 PMID:25896511; strong (autosomal recessive, Labcorp Genetics (formerly Invitae)) PMID:12208842 PMID:12600939; supportive (autosomal recessive, Orphanet) PMID:27325888 PMID:27821552; 2 more
